Organism: Homo sapiens
Source: miEAA, miRPathDB GO Biological process mature

microRNAs (68):
- hsa-miR-200a-3p
- hsa-miR-218-5p
- hsa-miR-1229-3p
- hsa-miR-6789-5p
- hsa-miR-205-5p
- hsa-miR-92b-3p
- hsa-miR-93-5p
- hsa-miR-130b-3p
- hsa-miR-484
- hsa-miR-92a-3p
- hsa-miR-324-5p
- hsa-miR-744-5p
- hsa-miR-186-5p
- hsa-miR-503-5p
- hsa-miR-15b-5p
- hsa-miR-144-3p
- hsa-miR-130a-3p
- hsa-miR-181b-5p
- hsa-miR-148a-3p
- hsa-miR-493-3p
- hsa-miR-301b-3p
- hsa-miR-22-3p
- hsa-miR-27a-3p
- hsa-miR-126-3p
- hsa-miR-141-3p
- hsa-miR-625-3p
- hsa-miR-133a-3p
- hsa-miR-423-3p
- hsa-miR-155-5p
- hsa-miR-19b-3p
- hsa-miR-29a-3p
- hsa-miR-33a-5p
- hsa-miR-100-5p
- hsa-miR-331-3p
- hsa-miR-21-5p
- hsa-miR-195-5p
- hsa-miR-193a-3p
- hsa-miR-210-3p
- hsa-miR-935
- hsa-miR-16-5p
- hsa-miR-4278
- hsa-miR-3617-5p
- hsa-miR-149-5p
- hsa-miR-31-5p
- hsa-miR-106b-5p
- hsa-miR-877-3p
- hsa-miR-193b-3p
- hsa-miR-1-3p
- hsa-miR-451a
- hsa-miR-199a-5p
- hsa-miR-125a-5p
- hsa-miR-663a
- hsa-miR-9-5p
- hsa-miR-221-3p
- hsa-miR-324-3p
- hsa-miR-223-3p
- hsa-miR-641
- hsa-miR-19a-3p
- hsa-miR-124-3p
- hsa-miR-615-3p
- hsa-miR-378a-3p
- hsa-miR-125b-5p
- hsa-miR-15a-5p
- hsa-miR-30a-5p
- hsa-miR-138-5p
- hsa-miR-1296-5p
- hsa-miR-128-3p
- hsa-miR-34a-5p

microRNA set: macromolecule localization
